# organic phosphonate transport

Organism: Pseudomonas aeruginosa PAO1
Source: Gene Ontology annotations
Aspect: biological process
Evidence codes: IBA biological aspect of ancestor; IEA electronic annotation

The directed movement of phosphonates into, out of or within a cell, or between cells, by means of some agent such as a transporter or pore. A phosphonate is any salt, anion, or ester of phosphonic acid (HPO(OH)2).

Genes annotated directly (1):
- PA3375 (ABC transporter ATP-binding protein): involved in, IBA

Genes annotated directly: involved in, IEA (6):
phnC2, PA3316, PA3314, PA3380, phnE, PA3383

Identifier: GO:0015716
Parent terms: is a inorganic anion transport
